Organism: Drosophila melanogaster
Source: FlyBase phenotype annotations (phenotypic class, or the anatomical structure affected)
Aspect: phenotypic class

Genes whose perturbation gives this phenotype (5):
- GluClalpha (Glutamate-gated chloride channel subunit alpha): GluClα<unedited> PMID:39231215
- Gr64f (Gustatory receptor 64f): Gr64f<LEXA> (recessive, chemical conditional) PMID:31184585
- Ir25a (Ionotropic receptor 25a): Ir25a<2> PMID:28889974
- Ir76b (Ionotropic receptor 76b): Ir76b<1> PMID:28889974
- Tmc (Transmembrane channel-like): Tmc<1> (recessive, chemical conditional) PMID:31184585; Tmc<f01875> PMID:31184585; Tmc<MI02041> PMID:31184585; 1 more

Phenotype: abnormal oviposition
Phenotype that is any abnormality in oviposition (GO:0018991) despite production of eggs. 'oviposition' is defined as: 'A reproductive behavior that results in the deposition of eggs (either fertilized or not) upon a surface or into a medium such as water.'.
Identifier: FBcv:0006004
Synonyms: oviposition defective
Parent terms: is a abnormal behavior
